Set: SNU-61
Species: Homo sapiens
Database: Harmonizome dataset Sanger Dependency Map Cancer Cell Line Proteomics
Description: cell line derived from Colorectal Carcinoma Metastasis (Cell Model Passports, SIDM00194)
Link: https://cellmodelpassports.sanger.ac.uk/passports/SIDM00194
Set type: cell line
Association: gene-cell line associations by differential expression of genes across cell lines
Measurement: protein expression by mass spectrometry

Higher abundance (99):
GDPD3, CLDN7, DECR2, GALC, EHHADH, ACBD5, ZNF318, TCIRG1, THOP1, WDR27, GCC2, YIPF6, SDR39U1, RAB25, SURF6, MISP, B4GAT1, ST3GAL4, SCAMP2, CNNM4, OGDH, C2CD2, CEACAM7, NMRK2, CAPN5,
PCBD2, SFT2D3, MAOA, ZNF671, ABHD10, PCCA, AFG3L2, TOR2A, DSC2, MYH14, PCCB, TM9SF3, ECHS1, TMEM87A, CLDN3, CTPS1, CYB5B, AP3M1, CIP2A, DNAJC19, MRI1, NDUFAF1, ECI1, WSCD1, TST,
ETHE1, FAHD1, GOLIM4, XPO7, GPRC5A, IBA57, SIPA1, FGF2, KGD4, SLC27A3, MRPL57, HDHD3, DDX27, CMAS, CXorf38, ANXA9, LMO7, HADH, PIK3C2A, KRT20, PLOD2, CIB1, TOR1B, PLCD3, TADA1,
NCALD, DERL1, SNX33, TUFM, MSL1, PCK2, TMEM63A, INF2, MYO1D, BCAP31, LGALS3BP, DNAJC7, ABHD11, CANT1, MCEE, TGM3, CTSS, POF1B, PLEKHA6, COQ7, ACSL5, PKP2, DDX55, TJP3

Lower abundance (99):
- AHCY (adenosylhomocysteinase)
- ARFGAP2 (ARF GTPase activating protein 2)
- ARL2 (ARF like GTPase 2)
- BABAM1 (BRISC and BRCA1 A complex member 1)
- CCNB2 (cyclin B2)
- CENPF (centromere protein F)
- CNBP (CCHC-type zinc finger nucleic acid binding protein)
- CNOT1 (CCR4-NOT transcription complex subunit 1)
- COPS4 (COP9 signalosome subunit 4)
- COPS5 (COP9 signalosome subunit 5)
- COPS6 (COP9 signalosome subunit 6)
- COPZ1 (coat protein complex I subunit zeta 1)
- CRKL (CRK like proto-oncogene, adaptor protein)
- CUL1 (cullin 1)
- DBN1 (drebrin 1)
- DCP1A (decapping mRNA 1A)
- DNAJA2 (DnaJ heat shock protein family (Hsp40) member A2)
- DNAJC8 (DnaJ heat shock protein family (Hsp40) member C8)
- DNM1L (dynamin 1L)
- DRAP1 (DR1 associated protein 1)
- DRG2 (developmentally regulated GTP binding protein 2)
- EBP (EBP cholestenol delta-isomerase)
- EDC3 (enhancer of mRNA decapping 3)
- EEF1G (eukaryotic translation elongation factor 1 gamma)
- EIF2A (eukaryotic translation initiation factor 2A)
- EIF3M (eukaryotic translation initiation factor 3 subunit M)
- EIF4E (eukaryotic translation initiation factor 4E)
- EIF5A (eukaryotic translation initiation factor 5A)
- EIF5B (eukaryotic translation initiation factor 5B)
- ETF1 (eukaryotic translation termination factor 1)
- FAM114A2 (family with sequence similarity 114 member A2)
- GART (phosphoribosylglycinamide formyltransferase, phosphoribosylglycinamide synthetase, phosphoribosylaminoimidazole synthetase)
- GMPS (guanosine monophosphate synthase)
- GPKOW (G-patch domain and KOW motifs)
- HDLBP (high density lipoprotein binding protein)
- HNRNPH1 (heterogeneous nuclear ribonucleoprotein H1)
- HSP90AB1 (heat shock protein 90 alpha family class B member 1)
- HSP90AB2P (heat shock protein 90 alpha family class B member 2, pseudogene)
- IMPDH1 (inosine monophosphate dehydrogenase 1)
- INTS5 (integrator complex subunit 5)
- IPO7 (importin 7)
- KAT7 (lysine acetyltransferase 7)
- KLC1 (kinesin light chain 1)
- KLC4 (kinesin light chain 4)
- KPNA3 (karyopherin subunit alpha 3)
- KPNA6 (karyopherin subunit alpha 6)
- KPNB1 (karyopherin subunit beta 1)
- MAP2K1 (mitogen-activated protein kinase kinase 1)
- MAPK1 (mitogen-activated protein kinase 1)
- MAPRE1 (microtubule associated protein RP/EB family member 1)
- MTMR1 (myotubularin related protein 1)
- NACA (nascent polypeptide associated complex subunit alpha)
- NAP1L1 (nucleosome assembly protein 1 like 1)
- NHLRC2 (NHL repeat containing 2)
- NOSIP (nitric oxide synthase interacting protein)
- NPLOC4 (NPL4 homolog, ubiquitin recognition factor)
- PAK4 (p21 (RAC1) activated kinase 4)
- PCBP2 (poly(rC) binding protein 2)
- PDLIM7 (PDZ and LIM domain 7)
- PFKP (phosphofructokinase, platelet)
- PINX1 (PIN2 (TERF1) interacting telomerase inhibitor 1)
- POLD3 (DNA polymerase delta 3, accessory subunit)
- PPID (peptidylprolyl isomerase D)
- PPIL3 (peptidylprolyl isomerase like 3)
- PPM1B (protein phosphatase, Mg2+/Mn2+ dependent 1B)
- PPP1CB (protein phosphatase 1 catalytic subunit beta)
- PPP4R1 (protein phosphatase 4 regulatory subunit 1)
- PRDX1 (peroxiredoxin 1)
- PTPN23 (protein tyrosine phosphatase non-receptor type 23)
- PUM1 (pumilio RNA binding family member 1)
- PUS7 (pseudouridine synthase 7)
- QRICH1 (glutamine rich 1)
- RAB28 (RAB28, member RAS oncogene family)
- RBBP5 (RB binding protein 5, histone lysine methyltransferase complex subunit)
- RFC5 (replication factor C subunit 5)
- RPA1 (replication protein A1)
- RPL12 (ribosomal protein L12)
- RPL37 (ribosomal protein L37)
- RTCA (RNA 3'-terminal phosphate cyclase)
- RWDD3 (RWD domain containing 3)
- SEC24D (SEC24 homolog D, COPII component)
- SEPHS1 (selenophosphate synthetase 1)
- SERBP1 (SERPINE1 mRNA binding protein 1)
- SLC39A4 (solute carrier family 39 member 4)
- SLC4A1AP (solute carrier family 4 member 1 adaptor protein)
- SRP68 (signal recognition particle 68)
- STMN1 (stathmin 1)
- SYAP1 (synapse associated protein 1)
- TRIM33 (tripartite motif containing 33)
- TSPAN14 (tetraspanin 14)
- TUBA4B (tubulin alpha 4b)
- TUBB (tubulin beta class I)
- UBA2 (ubiquitin like modifier activating enzyme 2)
- UBAP2L (ubiquitin associated protein 2 like)
- VARS1 (valyl-tRNA synthetase 1)
- WNK1 (WNK lysine deficient protein kinase 1)
- XPNPEP1 (X-prolyl aminopeptidase 1)
- YTHDF2 (YTH N6-methyladenosine RNA binding protein F2)
- ZC3HC1 (zinc finger C3HC-type containing 1)
